# Aminoacyl-tRNA synthetase, class II (G/ H/ P/ S), conserved domain

Organism: Homo sapiens
Source: Harmonizome dataset InterPro Predicted Protein Domain Annotations
Set type: protein domain
Association: protein-protein domain associations by sequence similarity to domain signatures
Measurement: association by computational motif search

Genes (10):
TARS2, SARS1, HARS2, TARS3, EPRS1, GARS1, TARS1, PARS2, SARS2, HARS1

Link: https://www.ebi.ac.uk/interpro/entry/IPR002314
